Organism: Nakaseomyces glabratus CBS 138
Source: Gene Ontology annotations
Aspect: biological process
Evidence codes: IEA electronic annotation; IGI genetic interaction

Genes annotated directly (1):
- SLT2 (mitogen-activated serine/threonine-protein kinase SLT2): acts upstream of or within, IGI with CGD:CAL0128844 PMID:27548283

Genes annotated directly: acts upstream of or within, IEA (22):
CAGL0I08195g, CAGL0E06292g, CAGL0J00715g, SAC7, CAGL0A03058g, CAGL0C05599g, STE50, CAGL0D03168g, GPA1, CAGL0K12892g, RAS1, CAGL0E03113g, SLN1, CAGL0J06996g, CAGL0F01397g, CAGL0L02761g, CAGL0K10318g, CAGL0F02453g, CAGL0I09218g, BEM2, PDE2, CAGL0I07249g

Further genes annotated to more specific terms (96):
ASC1, BCY1, BMH1(B), BUD5, CAGL0A00605g, CAGL0A01177g, CAGL0A03256g, CAGL0B04301g, CAGL0C00473g, CAGL0C01463g, CAGL0C02563g, CAGL0D01826g, CAGL0D06512g, CAGL0E01045g, CAGL0E03476g, CAGL0E04752g, CAGL0E05720g, CAGL0E05940g, CAGL0F00451g, CAGL0F00495g, CAGL0F05269g, CAGL0F06149g, CAGL0F09075g, CAGL0G03047g, CAGL0G03399g,
CAGL0G05764g, CAGL0G06226g, CAGL0G08558g, CAGL0G08822g, CAGL0G09020g, CAGL0G09196g, CAGL0H01639g, CAGL0H03729g, CAGL0H07535g, CAGL0I04950g, CAGL0I07909g, CAGL0I08899g, CAGL0I09064g, CAGL0I09504g, CAGL0J01089g, CAGL0J04092g, CAGL0J04642g, CAGL0J05346g, CAGL0J05632g, CAGL0J07216g, CAGL0J07260g, CAGL0J11242g, CAGL0J11638g, CAGL0K00605g, CAGL0K01199g,
CAGL0K01815g, CAGL0K09790g, CAGL0K11440g, CAGL0K12606g, CAGL0L01947g, CAGL0L03135g, CAGL0L03410g, CAGL0L07128g, CAGL0L10230g, CAGL0M00352g, CAGL0M09207g, CAGL0M11220g, CAGL0M11550g, CAGL0M11968g, CAGL0M13409g, CBK1, CDC48, CKB1, CKB2, CNA1, DSS4, FUS3, GCN2, GDI1, GEM1,
HOG1, IRE1, KAR2, MFA2, PDR1, RAD50, RAD53, RHO4, RIM15, ROM2, SKN7, SNF1, SNF3, SSK1, SSK2, STE2, STE20, STE3, TEM1, UFD1, YPD1

GO term: signal transduction
The cellular process in which a signal is conveyed to trigger a change in the activity or state of a cell. Signal transduction begins with reception of a signal (e.g. a ligand binding to a receptor or receptor activation by a stimulus such as light), or for signal transduction in the absence of ligand, signal-withdrawal or the activity of a constitutively active receptor. Signal transduction ends with regulation of a downstream cellular process, e.g. regulation of transcription or regulation of a metabolic process. Signal transduction covers signaling from receptors located on the surface of the cell and signaling via molecules located within the cell. For signaling between cells, signal transduction is restricted to events at and within the receiving cell.
Identifier: GO:0007165
Parent terms: is a cellular process; is a regulation of cellular process; part of cell communication; part of signaling; part of cellular response to stimulus
Child terms with annotated genes: signal transduction involved in filamentous growth (1); G protein-coupled receptor signaling pathway (10); carbohydrate mediated signaling (6); intracellular signal transduction (93); apoptotic signaling pathway (2)
